norepinephrine biosynthetic process (GO:0042421)
Rattus norvegicus, miEAA, GO Annotations indirect mature

microRNAs (1):
rno-let-7d-5p
